LY86-AS1 (Homo sapiens): relations recorded in MSigDB transcription factor motif sets

LY86-AS1 has its expression controlled by FOXF2.